anastrozole
Homo sapiens, DSigDB

Evidence: text mining of abstracts

Genes named with it (12):
- EREG (epiregulin): PMID 22265697, 21447351, 20938664, 22332014, 22791781, 24047421
- GYPE (glycophorin E (MNS blood group)): PMID 23371966, 23371966, 21175441, 22451700, 24298433
- PR@: PMID 23267970, 20186046, 22093630, 23997526, 20976541, 22939887
- XCL1 (X-C motif chemokine ligand 1): PMID 21470560, 21765042, 19526308, 24347518, 22588672, 23404601
- PGR (progesterone receptor): PMID 21855342, 22126828, 21990413, 20956506, 20186046, 20354812
- ERBB2 (erb-b2 receptor tyrosine kinase 2): PMID 21470560, 23267970, 21368465, 24155635, 24743366, 24550751
- AKR1B1 (aldo-keto reductase family 1 member B): PMID 22332014, 24076063, 21971687, 23340667, 23806370, 22728893
- NR4A1 (nuclear receptor subfamily 4 group A member 1): PMID 20731528, 23542955, 23304528, 20186046, 21317203, 20890549
- CYP2C8 (cytochrome P450 family 2 subfamily C member 8): PMID 23218911, 22152167, 22395643, 22395643, 22594760, 23213055
- SIL1 (SIL1 nucleotide exchange factor): PMID 24790387, 24024838, 20096638, 24119010, 21797916
- EGFR (epidermal growth factor receptor): PMID 20215537, 24155635, 24743283, 23529824, 19897035, 23446822
- ESR1 (estrogen receptor 1): PMID 22010013, 21777924, 24344011, 21319872, 21470560, 21325071
